LRFN5 (Homo sapiens): relations recorded in curated interaction databases

LRFN5 interacts with DDX39A (BioGRID) [PMID 32393512].